Organism: Mus musculus
Source: Gene Ontology annotations
Aspect: cellular component
Evidence codes: IBA biological aspect of ancestor; IEA electronic annotation

Genes annotated directly (1):
- Pop4: part of, IEA; IBA

Genes annotated directly: part of, IEA (20):
Gm25043, Gm24885, Pop5, Rpp40, Gm24943, Gm22811, Gm26351, Gm24687, Gm26464, Rprl3, Gm22902, Gm25694, Gm23916, Gm23984, Rpp14, Gm26174, Rprl2, Gm25661, Rpph1, Gm25863

Further genes annotated to more specific terms (9):
Hsd17b10, Rpp25, Pop7, Rpp38, Rpp30, Pop1, Rpp21, Trmt10c, Prorp

GO term: ribonuclease P complex
A ribonucleoprotein complex that catalyzes cleavage of the leader sequence of precursor tRNAs (pre-tRNAs), generating the mature 5' end of tRNAs.
Identifier: GO:0030677
Synonyms: RNase P complex
Parent terms: is a endoribonuclease complex; is a ribonucleoprotein complex
Child terms with annotated genes: mitochondrial ribonuclease P complex (3); multimeric ribonuclease P complex (10)
